Organism: Drosophila melanogaster
Source: Alliance of Genome Resources disease annotations
Evidence codes: IEA electronic annotation

Associated genes (4):
- Capr (Caprin): implicated via orthology, IEA based on Caprin2 (Mmu)
- spo (spook): implicated via orthology, IEA based on CYP1B1 (Hsa)
- spok (spookier): implicated via orthology, IEA based on CYP1B1 (Hsa)
- toy (twin of eyeless): implicated via orthology, IEA based on Pax6 (Mmu)

Further genes annotated to more specific terms (1):
CG9109

Disease: Peters anomaly
A corneal disease characterized by a central corneal leukoma and absence of the posterior corneal stroma and Descemet membrane that has material basis in mutation in the PAX6 gene on chromosome 11p13, the PITX2 gene on chromosome 4q25, the CYP1B1 gene on chromosome 2p22.2, or the FOXC1 gene on chromosome 6p25.3.
Identifier: DOID:0060673
Parent terms: is a anterior segment dysgenesis 5; is a Corneal Opacity
Child terms with annotated genes: Peters plus syndrome (1)
